Disease: Intellectual Developmental Disorder with Speech Delay and Axonal Peripheral Neuropathy
Species: Homo sapiens
Database: Rat Genome Database disease ontology annotations
Identifier: DOID:9004881
Synonyms: IDDSAPN; NEMF-RELATED CONDITION
Parent terms: is a intellectual disability; is a peripheral nervous system disease; is a Language Development Disorders
Evidence codes: IAGP association of genotype and phenotype

Genes annotated directly (1):
- NEMF (nuclear export mediator factor): IAGP from ClinVar; IAGP from OMIM; IAGP from ClinVar PMID:25741868
